# Zinc finger, CCHC-type

Organism: Homo sapiens
Source: Harmonizome dataset InterPro Predicted Protein Domain Annotations
Set type: protein domain
Association: protein-protein domain associations by sequence similarity to domain signatures
Measurement: association by computational motif search

Genes (41):
- CPSF4 (cleavage and polyadenylation specific factor 4)
- RECQL4 (RecQ like helicase 4)
- ZCCHC14 (zinc finger CCHC-type containing 14)
- RBBP6 (RB binding protein 6, ubiquitin ligase)
- RP9 (RP9 pre-mRNA splicing factor)
- TOP3A (DNA topoisomerase III alpha)
- TUT4 (terminal uridylyl transferase 4)
- ZCCHC7 (zinc finger CCHC-type containing 7)
- PEG10 (paternally expressed 10)
- ZCCHC12 (zinc finger CCHC-type containing 12)
- PNMA3 (PNMA family member 3)
- SREK1IP1 (SREK1 interacting protein 1)
- ZCCHC3 (zinc finger CCHC-type containing 3)
- SF1 (splicing factor 1)
- ZCCHC24 (zinc finger CCHC-type containing 24)
- RTL3 (retrotransposon Gag like 3)
- DDX41 (DEAD-box helicase 41)
- ARIH2 (ariadne RBR E3 ubiquitin protein ligase 2)
- ZCCHC4 (zinc finger CCHC-type containing 4)
- RTL4 (retrotransposon Gag like 4)
- LIN28B (lin-28 RNA binding posttranscriptional regulator B)
- CLIP1 (CAP-Gly domain containing linker protein 1)
- ZCCHC2 (zinc finger CCHC-type containing 2)
- ZCCHC18 (zinc finger CCHC-type containing 18)
- CNBP (CCHC-type zinc finger nucleic acid binding protein)
- FAM90A1 (family with sequence similarity 90 member A1)
- SLU7 (spliceosome associated SLU7)
- RBM4 (RNA binding motif protein 4)
- ZCCHC8 (zinc finger CCHC-type containing 8)
- LIN28A (lin-28 RNA binding posttranscriptional regulator A)
- RBM4B (RNA binding motif protein 4B)
- ZCRB1 (zinc finger CCHC-type and RNA binding motif containing 1)
- ZCCHC13 (zinc finger CCHC-type containing 13)
- ZNF34 (zinc finger protein 34)
- ZCCHC10 (zinc finger CCHC-type containing 10)
- ZCCHC9 (zinc finger CCHC-type containing 9)
- TUT7 (terminal uridylyl transferase 7)
- SRSF7 (serine and arginine rich splicing factor 7)
- ZCCHC17 (zinc finger CCHC-type containing 17)
- XRN2 (5'-3' exoribonuclease 2)
- GFI1 (growth factor independent 1 transcriptional repressor)

Link: https://www.ebi.ac.uk/interpro/entry/IPR001878
